GO term: myosin complex
Species: Candida dubliniensis CD36
Database: Gene Ontology annotations
Description: A protein complex, formed of one or more myosin heavy chains plus associated light chains and other proteins, that functions as a molecular motor; uses the energy of ATP hydrolysis to move actin filaments or to move vesicles or other cargo on fixed actin filaments; has magnesium-ATPase activity and binds actin. Myosin classes are distinguished based on sequence features of the motor, or head, domain, but also have distinct tail regions that are believed to bind specific cargoes.
Identifier: GO:0016459
Parent terms: is a protein-containing complex; part of actin cytoskeleton
Child terms with annotated genes: unconventional myosin complex (2)
Aspect: cellular component
Evidence codes: IEA electronic annotation

Genes annotated directly (3):
- MYO1 (myosin 1): part of, IEA
- MYO2 (myosin 2): part of, IEA
- MYO5 (myosin 5): part of, IEA

Further genes annotated to more specific terms (1):
- CMD1 (calmodulin)
